# axonemal microtubule doublet inner sheath

Organism: Mus musculus
Source: Gene Ontology annotations
Aspect: cellular component
Evidence codes: IDA direct assay; IEA electronic annotation

A structural network of microtubule inner proteins (MIPs) located inside the lumens of the A and B tubules of the axonemal microtuble doublet that helps stabilize the doublet microtubule.

Genes annotated directly (4):
- Tssk6 (testis-specific serine kinase 6): is active in, IDA PMID:37295417
- Spaca9 (sperm acrosome associated 9): is active in, IDA PMID:37865089; IDA PMID:37989994
- Tektl1 (tektin like 1): located in, IEA
- Dusp3 (dual specificity phosphatase 3 (vaccinia virus phosphatase VH1-related)): is active in, IDA PMID:37865089

Further genes annotated to more specific terms (45):
- Cfap107 (cilia and flagella associated protein 107)
- Cfap126 (cilia and flagella associated protein 126)
- Cfap141 (cilia and flagella associated protein 141)
- Cfap144 (cilia and flagella associated protein 144)
- Cfap161 (cilia and flagella associated protein 161)
- Cfap20 (cilia and flagella associated protein 20)
- Cfap210 (cilia and flagella associated protein 210)
- Cfap276 (cilia and flagella associated protein 276)
- Cfap45 (cilia and flagella associated protein 45)
- Cfap52 (cilia and flagella associated protein 52)
- Cfap53 (cilia and flagella associated protein 53)
- Cfap68 (cilia and flagella associated protein 68)
- Cfap77 (cilia and flagella associated protein 77)
- Cfap90 (cilia and flagella associated protein 90)
- Cfap95 (cilia and flagella associated protein 95)
- Cimip2a (ciliary microtubule inner protein 2A)
- Cimip2b (ciliary microtubule inner protein 2B)
- Cimip2c (ciliary microtubule inner protein 2C)
- Dusp21 (dual specificity phosphatase 21)
- Efcab6 (EF-hand calcium binding domain 6)
- Efhb (EF hand domain family, member B)
- Efhc1 (EF-hand domain (C-terminal) containing 1)
- Efhc2 (EF-hand domain (C-terminal) containing 2)
- Enkur (enkurin, TRPC channel interacting protein)
- Mns1 (meiosis-specific nuclear structural protein 1)
- Nme7 (NME/NM23 family member 7)
- Pacrg (PARK2 co-regulated)
- Pierce1 (piercer of microtubule wall 1)
- Pierce2 (piercer of microtubule wall 2)
- Ribc1 (RIB43A domain with coiled-coils 1)
- Ribc2 (RIB43A domain with coiled-coils 2)
- Saxo4 (stabilizer of axonemal microtubules 4)
- Spag8 (sperm associated antigen 8)
- Spmip10 (sperm microtubule inner protein 10)
- Spmip11 (sperm microtubule inner protein 11)
- Spmip5 (sperm microtubule inner protein 5)
- Spmip6 (sperm microtubule inner protein 6)
- Spmip8 (sperm microtubule inner protein 8)
- Spmip9 (sperm microtubule inner protein 9)
- Tekt1 (tektin 1)
- Tekt2 (tektin 2)
- Tekt3 (tektin 3)
- Tekt4 (tektin 4)
- Tekt5 (tektin 5)
- Tektip1 (tektin bundle interacting protein 1)

Identifier: GO:0160110
Parent terms: is a cellular anatomical structure; part of axonemal doublet microtubule
Child terms with annotated genes: axonemal A tubule inner sheath (33); axonemal B tubule inner sheath (13)
